Organism: Schizosaccharomyces pombe
Source: PomBase single-locus phenotype annotations

Genes whose perturbation gives this phenotype (2):
- crm1 (karyopherin/importin beta family nuclear export signal receptor Crm1): crm1-809 (amino_acid_mutation, Not assayed or wild type, microscopy) PMID:17384198
- cuf1 (Cu-sensing transcription factor Cuf1): cuf1-NESmut2 (amino_acid_mutation, Not assayed or wild type, microscopy) PMID:17384198; cuf1-NESmut1 (amino_acid_mutation, Not assayed or wild type, microscopy) PMID:17384198; cuf1-M6 (amino_acid_mutation, Not assayed or wild type, microscopy) PMID:17384198

Phenotype: protein mislocalized to nucleus during cellular response to copper ion
A cell phenotype in which a protein that is not normally found in the nucleus is observed there during a cellular response to copper ions.
Identifier: FYPO:0002073
Synonyms: ectopic protein localization to nucleus during cellular response to copper; protein mislocalised to nucleus during cellular response to copper ion; protein mislocalised to nucleus during cellular response to copper ion during vegetative growth; protein mislocalized to nucleus during cellular response to copper; protein mislocalized to nucleus during cellular response to copper ion during vegetative growth
Parent terms: is a protein mislocalized to nucleus during vegetative growth
